Organism: Homo sapiens
Source: GeneSigDB
Tissue: Breast
Study organism: Human
Platform: affy_U133Plus2
Source paper: PMID 19798054, ST1

Genes (246):
AC007639.1, ADIRF, ADRB1, ALOX5, ANLN, APOD, ARF6, ASPM, ASS1, AURKA, AURKB, B3GALNT1, BAMBI, BICD2, BIRC5, BUB3, C11orf96, C9orf152, CA2, CALML5, CBX5, CCDC83, CCL2, CCNA2, CCNB1,
CCNB2, CCND1, CDC20, CDC42EP5, CDC6, CDC7, CDCA5, CDH26, CDK1, CDKN3, CENPA, CENPF, CENPK, CENPN, CENPQ, CENPU, CENPW, CEP55, CHEK1, CIP2A, CKS1B, CLIC3, CXCL2, CXCL8, CYB5A,
DBF4, DDIAS, DEPDC1, DEPDC1B, DKK1, DLGAP5, DLX1, DNAJC9, DOCK4, DOK7, DUSP1, E2F7, EFHD1, EGR3, ELAPOR1, ELOVL6, ELOVL7, ERRFI1, FANCD2, FANCI, FAR1, FBL, FBN1, FBXO5, FGF13,
FHL1, FOLR1, FREM2, FXYD3, GAS2L3, GEM, GEN1, GFPT2, GLDN, GLRA3, GPSM2, GRB14, GULP1, HAUS1, HELLS, HJURP, HMGB1, HMGB2, HMMR, HNMT, ID2, ID4, IGFBP3, IGFBP5, IGSF1,
INHBA, KDM2A, KIF11, KIF14, KIF15, KIF18A, KIF20A, KIF22, KIF23, KIF2C, KNL1, KRT8, KRT81, KRT86, LMNB1, LRR1, LYN, MAD2L1, MALL, MBNL2, MCM10, MCM5, MCM7, ME1, MIS18A,
MKI67, MSI2, MSMB, MT1F, MT1H, MT1X, MT2A, MYBL1, N4BP2, NCAPG, NEK2, NET1, NHP2, NUF2, NUP50, NUSAP1, OGFR, OIP5, OPN3, ORC3, OTUD1, PAM, PAPSS2, PBK, PBX1,
PDK4, PDZK1, PERP, PHLDA1, PLAAT3, PLAAT4, PLEKHF2, PLK4, POLE2, PRC1, PREX1, PRIM1, PSMB10, PSRC1, PTBP2, PTTG1, RACGAP1, RAD51AP1, RFC3, RFC5, RGCC, RGS10, RHPN2, RIN2, RIT1,
RMI2, RNASEH2A, RNF213, RNU7-1, RP11-705C15.2, RPL22, RPS16, RUBCNL, RUMY3, S100A7, S1PR3, SACK1D, SARS1, SCD, SEL1L3, SGK1, SGO2, SKA3, SLC16A4, SLC1A1, SLC31A2, SLC35E1, SMC2, SMC4, SMIM14,
SMPDL3A, SNRPD3, SORD, SPDEF, SPRR3, SQSTM1, ST3GAL5, ST6GALNAC2, STIL, STMN3, STX12, SVIL, SYDE2, SYNPO2, TAGLN, TFAP2C, TGFA, THBD, TMEM64, TMEM97, TMPO, TMTC2, TOP2A, TPX2, TRIP13,
TTK, TUBB2A, TUFT1, TYMS, TYRP1, UBE2C, UBE2T, UGDH, UGT1A1, UHRF1, USP1, VAV3, VRK1, WARS1, WDHD1, ZFP36L2, ZNF117, ZNF267, ZNF367, ZNF616, ZWILCH

Signature: Breast_Williams09_302genes
Supplementary Table 1; Statistical analysis identified 302 probesets whose intensity changed significantly following AP-2 gamma silencing (FDR corrected; P < 0.01). This represented 254 distinct genes  of which 190 genes were down-regulated and 64 genes were up-regulated
